Disease: osteogenesis imperfecta type 5
Species: Mus musculus
Database: Alliance of Genome Resources disease annotations
Description: An osteogenesis imperfecta that has material basis in mutation in the IFITM5 gene on chromosome 11p15.
Identifier: DOID:0110344
Synonyms: IFITM5-RELATED CONDITION; OI5; OI, TYPE V; osteogenesis imperfecta type V
Parent terms: is a autosomal dominant disease; is a osteogenesis imperfecta
Evidence codes: IEA electronic annotation; TAS traceable author statement

Associated genes (2):
- Suco (SUN domain containing ossification factor): implicated, TAS (Suco<Gt(KST050)Byg>) PMID:20440000
- Ifitm5 (interferon induced transmembrane protein 5): implicated, TAS (Tg(Col1a1-Ifitm5*)1Brle) PMID:25251575 | implicated via orthology, IEA based on IFITM5 (Hsa)

Shown not to apply (1):
- Ifitm5 : not implicated, TAS (Ifitm5<em1Pmof>) PMID:29174564
